# Congenital bile acid synthesis defect type 1 ORPHA:79301

Organism: Homo sapiens
Source: Enrichr library Orphanet Augmented 2021
Set type: genes associated with a disease
Resource: http://www.orphadata.org/

Genes (101):
- C8G (complement C8 gamma chain)
- CFB (complement factor B)
- GRN (granulin precursor)
- NIBAN2 (niban apoptosis regulator 2)
- DECR2 (2,4-dienoyl-CoA reductase 2)
- AVPI1 (arginine vasopressin induced 1)
- ACADVL (acyl-CoA dehydrogenase very long chain)
- TNFRSF12A (TNF receptor superfamily member 12A)
- STBD1 (starch binding domain 1)
- RAB13 (RAB13, member RAS oncogene family)
- RHOD (ras homolog family member D)
- ACOX2 (acyl-CoA oxidase 2)
- PLBD2 (phospholipase B domain containing 2)
- ANGPTL8 (angiopoietin like 8)
- GDF15 (growth differentiation factor 15)
- TSPAN4 (tetraspanin 4)
- SLC67A1-AS (SLC67A1 antisense RNA)
- SERINC2 (serine incorporator 2)
- CDC42EP1 (CDC42 effector protein 1)
- AGPAT2 (1-acylglycerol-3-phosphate O-acyltransferase 2)
- LPIN3 (lipin 3)
- NR1H3 (nuclear receptor subfamily 1 group H member 3)
- PC (pyruvate carboxylase)
- HEXB (hexosaminidase subunit beta)
- EPHX1 (epoxide hydrolase 1)
- IL17RC (interleukin 17 receptor C)
- CD151 (CD151 molecule (Raph blood group))
- CTSB (cathepsin B)
- C2 (complement C2)
- LDHD (lactate dehydrogenase D)
- SDSL (serine dehydratase like)
- PLOD3 (procollagen-lysine,2-oxoglutarate 5-dioxygenase 3)
- MGST1 (microsomal glutathione S-transferase 1)
- STEAP3 (STEAP3 metalloreductase)
- ANG (angiogenin)
- CTSL (cathepsin L)
- PCK2 (phosphoenolpyruvate carboxykinase 2, mitochondrial)
- C1R (complement C1r)
- VKORC1 (vitamin K epoxide reductase complex subunit 1)
- CTSD (cathepsin D)
- NAGLU (N-acetyl-alpha-glucosaminidase)
- NOL3 (nucleolar protein 3)
- HM13 (histocompatibility minor 13)
- RNH1 (ribonuclease/angiogenin inhibitor 1)
- SDC4 (syndecan 4)
- MLPH (melanophilin)
- NECTIN2 (nectin cell adhesion molecule 2)
- GBA1 (glucosylceramidase beta 1)
- SPR (sepiapterin reductase)
- GMPPA (GDP-mannose pyrophosphorylase A)
- SIL1 (SIL1 nucleotide exchange factor)
- SLC35F6 (solute carrier family 35 member F6)
- ACP2 (acid phosphatase 2, lysosomal)
- RHBDF1 (rhomboid 5 homolog 1)
- SLC67A1 (solute carrier family 67 member 1)
- MYO1C (myosin IC)
- P4HB (prolyl 4-hydroxylase subunit beta)
- PDXK (pyridoxal kinase)
- CLDN23 (claudin 23)
- RRBP1 (ribosome binding protein 1)
- IL1R1 (interleukin 1 receptor type 1)
- ACY1 (aminoacylase 1)
- ABCC3 (ATP binding cassette subfamily C member 3)
- OSGIN1 (oxidative stress induced growth inhibitor 1)
- ANGPTL4 (angiopoietin like 4)
- SQSTM1 (sequestosome 1)
- QSOX1 (quiescin sulfhydryl oxidase 1)
- BMP1 (bone morphogenetic protein 1)
- PLOD1 (procollagen-lysine,2-oxoglutarate 5-dioxygenase 1)
- COMT (catechol-O-methyltransferase)
- MAP3K6 (mitogen-activated protein kinase kinase kinase 6)
- TNFRSF1A (TNF receptor superfamily member 1A)
- PPIC (peptidylprolyl isomerase C)
- RNASE4 (ribonuclease A family member 4)
- ECM1 (extracellular matrix protein 1)
- EPS8L2 (EPS8 signaling adaptor L2)
- SNX33 (sorting nexin 33)
- PLA2G15 (phospholipase A2 group XV)
- LTBR (lymphotoxin beta receptor)
- CD63 (CD63 molecule)
- GPNMB (glycoprotein nmb)
- HSD3B7 (hydroxy-delta-5-steroid dehydrogenase, 3 beta- and steroid delta-isomerase 7)
- TRIM47 (tripartite motif containing 47)
- MICALL2 (MICAL like 2)
- S100A16 (S100 calcium binding protein A16)
- ANXA4 (annexin A4)
- BLVRB (biliverdin reductase B)
- HFE (homeostatic iron regulator)
- RAB7B (RAB7B, member RAS oncogene family)
- AIFM2 (AIF family member 2, ferroptosis suppressor)
- RETSAT (retinol saturase)
- ASL (argininosuccinate lyase)
- FAM114A1 (family with sequence similarity 114 member A1)
- OPLAH (5-oxoprolinase, ATP-hydrolysing)
- MMP19 (matrix metallopeptidase 19)
- GLMP (glycosylated lysosomal membrane protein)
- TRPM4 (transient receptor potential cation channel subfamily M member 4)
- STX4 (syntaxin 4)
- HSPB1 (heat shock protein family B (small) member 1)
- SHB (SH2 domain containing adaptor protein B)
- LMNA (lamin A/C)
